Organism: Homo sapiens
Source: Harmonizome dataset DGIdb Drug Targets 2026
Set type: drug
Association: protein-drug associations by data aggregation and curation
Measurement: association by data aggregation

Genes (9):
CNR2 CNR1 GPR55 SMAD3 ATXN2 ATAD5 KCNH2 IDH1 CYP2C9

Set: CP55940
Link: https://dgidb.org/results?searchType=drug&searchTerms=CP55940
